GSK3B
Homo sapiens, Harmonizome dataset Pathway Commons Protein-Protein Interactions

glycogen synthase kinase 3 beta. The protein encoded by this gene is a serine-threonine kinase, belonging to the glycogen synthase kinase subfamily. It is involved in energy metabolism, neuronal cell development, and body pattern formation. Polymorphisms in this gene have been implicated in modifying risk of Parkinson disease, and studies in mice show that overexpression of this gene may be relevant to the pathogenesis of Alzheimer disease. Alternatively spliced transcript variants encoding different isoforms have been found for this gene.[provided by RefSeq, Sep 2009] (NCBI Entrez Gene Database, 2932)

Link: http://www.ncbi.nlm.nih.gov/gene/2932
Set type: interacting protein
Association: protein-protein associations from low-throughput or high-throughput protein-protein interaction data
Measurement: association by data aggregation

Genes (1911):
AAK1, ABCA1, ABCA9, ABCB1, ABCD3, ABI1, ABL1, ABL2, ABR, ABRA, ACACA, ACACB, ACAP2, ACLY, ACOT11, ACOT8, ACOX1, ACOX3, ACSBG1, ACSF2, ACTB, ACTC1, ACTG1, ACTL6A, ACTL6B,
ACTN1, ACTN4, ACVR1, ACVR1B, ACVR2B, ADAM10, ADAM28, ADAMTS20, ADAP1, ADCK1, ADD2, ADGRV1, ADIRF, ADK, ADNP, ADRM1, AFF4, AGK, AGPAT1, AGRN, AHNAK, AHNAK2, AHRR, AIDA, AIFM2,
AIMP1, AIMP2, AJAP1, AKAP11, AKT1, AKT1S1, AKT2, AKT3, ALB, ALDH3A2, ALDOA, ALPK3, ALYREF, AMER1, AMMECR1, ANAPC5, ANAPC7, ANKFY1, ANKRD11, ANKRD6, ANLN, ANP32A, ANP32B, ANXA1, ANXA11,
ANXA2, ANXA3, ANXA4, ANXA5, ANXA6, ANXA7, ANXA9, AP1G1, AP1M2, AP1S1, AP2A1, AP2A2, AP2B1, AP2M1, AP3B1, AP3D1, AP3M1, AP3S1, AP4B1, APC, APEX1, APOB, APP, APPL2, AR,
ARAF, ARAP1, ARAP3, ARCN1, ARF1, ARF4, ARF6, ARFGAP1, ARFGEF1, ARFGEF2, ARFRP1, ARG1, ARHGAP1, ARHGAP17, ARHGAP18, ARHGAP35, ARHGAP8, ARHGDIB, ARHGEF1, ARHGEF10L, ARHGEF11, ARHGEF17, ARHGEF2, ARHGEF26, ARID4B,
ARID5B, ARL1, ARL15, ARL2, ARL5A, ARL6IP1, ARL8A, ARL8B, ARR3, ARRB1, ARRB2, ASAH1, ASPSCR1, ASRGL1, ATAD3B, ATF2, ATF3, ATG3, ATG5, ATG7, ATM, ATP2A2, ATP5F1A, ATP5F1B, ATP5F1C,
ATP5IF1, ATP5PO, ATP6V0C, ATP6V0D1, ATP6V1A, ATP6V1B2, ATP6V1C1, ATP6V1C2, ATP6V1D, ATP6V1E1, ATP6V1G1, ATP6V1H, ATR, ATXN3, AURKA, AURKB, AXIN1, AXIN2, AZI2, BACH1, BAG6, BAHCC1, BAIAP2, BANF1, BAX,
BAZ1A, BAZ1B, BBS9, BCAM, BCAP29, BCAP31, BCCIP, BCL2L1, BCL2L12, BCL3, BCLAF1, BCR, BET1, BEX1, BICD1, BICD2, BICRA, BIN1, BIRC2, BIRC3, BLOC1S1, BLOC1S2, BLOC1S4, BLOC1S5, BLOC1S6,
BMAL1, BMP2K, BMPR1A, BNIP1, BORA, BPTF, BRAF, BRD10, BRD3, BRD4, BRIX1, BRWD1, BTK, BTRC, BUB1, BZW2, C11ORF48, C2CD5, C4A, CAB39, CABYR, CACNA1G, CACYBP, CAD, CADPS2,
CALCOCO2, CALD1, CALM1, CALR, CAMK1D, CAMK2A, CAMK2B, CAMK2D, CAMK2G, CAMKK2, CAMSAP2, CAMSAP3, CAND1, CANX, CAPRIN1, CAPZA1, CAPZA2, CASK, CASP10, CAT, CAV1, CAVIN1, CAVIN3, CBFB, CCDC50,
CCDC77, CCM2L, CCND1, CCND2, CCND3, CCNE1, CCNH, CCNT1, CCT2, CCT3, CCT4, CCT6A, CCT7, CD46, CD9, CDC14A, CDC23, CDC25A, CDC26, CDC42, CDC42BPA, CDC42BPB, CDC42BPG, CDC42EP1, CDC42SE2,
CDC5L, CDH1, CDIPT, CDK1, CDK11A, CDK12, CDK13, CDK17, CDK2, CDK3, CDK4, CDK5, CDK5R1, CDK5RAP2, CDK7, CDK9, CDKN1A, CDV3, CDX2, CEBPA, CEBPB, CEBPZ, CELF1, CELF2, CENPB,
CENPV, CEP170, CEP55, CFAP91, CFL1, CHAF1B, CHD3, CHD4, CHEK1, CHLSN, CHMP1A, CHMP1B, CHMP2A, CHMP5, CHMP6, CHP1, CIB1, CIITA, CISD2, CKAP4, CKAP5, CLASP2, CLCN7, CLEC11A, CLEC3B,
CLK1, CLN5, CLOCK, CLPB, CLSTN1, CLTA, CLTC, CNN2, CNOT11, CNOT4, CNPY3, CNTN5, COG3, COG4, COG5, COL8A1, COMMD3, COMMD5, COPA, COPB1, COPB2, COPE, COPG1, COPS5, COPZ1,
COQ8A, CPLX1, CPNE1, CPNE3, CPSF2, CREB1, CRELD2, CREM, CRMP1, CROCC, CSAD, CSE1L, CSF1, CSF3R, CSK, CSMD2, CSNK1A1, CSNK1D, CSNK1E, CSNK1G1, CSNK1G2, CSNK1G3, CSNK2A1, CSNK2A2, CSNK2B,
CST6, CTBP1, CTNNA1, CTNNB1, CTNND1, CTR9, CTSA, CUX1, CYBA, CYFIP1, CYP2U1, DAB2IP, DACT1, DARS1, DBI, DCD, DCK, DCLK3, DCTN1, DCTN2, DCTN3, DCTPP1, DCX, DDB1, DDIT4,
DDOST, DDR1, DDX20, DDX21, DDX24, DDX47, DDX5, DDX51, DEAF1, DEFA1, DENND3, DENND6B, DGKK, DGKQ, DHX15, DHX34, DHX36, DHX58, DHX9, DIABLO, DIAPH1, DIAPH3, DIDO1, DIP2B, DIRAS2,
DLAT, DLST, DNAH8, DNAJB12, DNAJC10, DNAJC13, DNM1L, DNM2, DNMBP, DNMT1, DNMT3L, DOCK1, DOCK5, DOCK6, DOK1, DOK2, DOP1B, DPM1, DPYSL2, DPYSL3, DPYSL4, DPYSL5, DRC9, DROSHA, DSC1,
DSG1, DSP, DST, DTNBP1, DUSP15, DUSP3, DUSP9, DVL1, DVL2, DVL3, DYNC1H1, DYNC1I1, DYNC1I2, DYNC1LI1, DYNC1LI2, DYNLL1, DYNLL2, DYNLRB1, DYRK1A, E2F1, ECPAS, ECSIT, EEA1, EEF1A1, EEF1D,
EEF1G, EEF2, EFTUD2, EGFR, EGR1, EHD1, EHD4, EHHADH, EIF2AK1, EIF2AK4, EIF2B1, EIF2B2, EIF2B3, EIF2B4, EIF2B5, EIF2D, EIF3A, EIF3B, EIF3C, EIF3D, EIF3E, EIF3F, EIF3G, EIF3H, EIF3I,
EIF3J, EIF3L, EIF4EBP1, EIF4G1, EIF4G2, ELAVL1, ELFN1, ELMO3, ELP1, ENKD1, ENO1, ENTPD6, EP400, EPB41L2, EPB41L3, EPB41L5, EPC1, EPHA2, EPHA7, EPHB1, EPHB2, EPHB4, EPM2A, EPPK1, EPRS1,
EPS8, EPS8L2, EPS8L3, ERBB3, ERBIN, ERG28, ERGIC1, ERGIC2, ERGIC3, ERI2, ERLIN1, ERLIN2, ERP44, ESR1, ETV3, ETV6, EWSR1, EXOC1, EXOC2, EXOC3, EXOC4, EXOC5, EXOC6, EXOC7, EXOC8,
EXOSC1, EXOSC10, EXPH5, EYA1, EZR, FAF2, FAM110B, FAM117B, FAM120A, FAM193B, FANCM, FASN, FASTKD1, FBN3, FBXO22, FBXO4, FBXW11, FBXW7, FCSK, FEN1, FER, FERMT1, FERMT2, FERMT3, FGD3,
FGD4, FGFR1, FIBP, FIG4, FIP1L1, FKBP14, FLG2, FLII, FLNA, FLNB, FLNC, FLOT1, FN1, FNBP1L, FNTA, FOS, FOSL2, FOXC2, FOXO1, FRAT1, FRAT2, FRG1, FRMD6, FRMPD3, FRMPD4,
FRYL, FUS, FYN, FYTTD1, FZD1, FZD10, FZD5, FZR1, G3BP1, GAA, GABRR1, GADD45GIP1, GAK, GALC, GANAB, GAPDH, GAPVD1, GBA1, GBF1, GBP2, GCM1, GCN1, GDI2, GEMIN4, GEMIN5,
GFPT1, GIGYF2, GIPC1, GJB5, GLI1, GLI2, GLI3, GLYR1, GM2A, GNA11, GNAI1, GNAI2, GNAI3, GNAQ, GNAS, GNB1, GNB2, GNL3, GOLGA2, GOLGA3, GOLGA7, GOLGB1, GOLIM4, GOLPH3, GOLPH3L,
GOLT1B, GOPC, GOSR1, GOSR2, GPA33, GPR158, GPR39, GPRC5A, GRAMD1A, GRB2, GRIA4, GRIPAP1, GRTP1, GRWD1, GSK3A, GSKIP, GSN, GTF2I, GTF3C4, GTPBP1, GYS1, GYS2, H1-1, H1-4, H1-5,
H1-6, H2AC4, H2AZ1, H2BC14, H3-3A, H4C6, HACD3, HADHB, HAUS1, HAUS3, HAX1, HCFC1, HCFC2, HCK, HDAC1, HDAC4, HDAC6, HEBP1, HECW2, HERC1, HGS, HIP1, HIP1R, HIPK1, HIRA,
HK1, HLA-B, HLA-C, HLTF, HMGB1, HMMR, HNF4A, HNRNPA1, HNRNPA2B1, HNRNPA3, HNRNPAB, HNRNPC, HNRNPD, HNRNPDL, HNRNPF, HNRNPH1, HNRNPK, HNRNPL, HNRNPM, HNRNPR, HNRNPU, HNRNPUL1, HNRNPUL2, HOOK1, HOOK2,
HOXA10, HOXB5, HRNR, HSD17B4, HSF1, HSP90AA1, HSP90AB1, HSP90B1, HSPA1B, HSPA4, HSPA5, HSPA8, HSPA9, HSPB1, HSPD1, HSPH1, HTATSF1, HTRA2, HTT, IARS1, IDS, IFRD1, IGF1R, IGF2BP1, IGF2BP2,
IGF2BP3, IGHM, IGSF21, IKBKE, IKBKG, IL16, IL1B, ILF2, ILF3, ILK, ILKAP, IMMT, INPPL1, INSM1, INSR, IPCEF1, IPO5, IPO7, IQCB1, IQGAP1, IQGAP2, IQGAP3, IRF9, IST1, ITGAL,
ITGB4, ITPK1, JAK1, JAK2, JUN, JUNB, JUP, KALRN, KANK2, KARS1, KAT5, KCNG3, KDM1A, KHDRBS1, KHSRP, KIAA0319, KIAA1191, KIF11, KIF12, KIF1A, KIF20B, KIF2A, KIF4A, KIF5B, KIFC1,
KIT, KLB, KLC1, KLC2, KLC4, KLF10, KLF2, KLF5, KLHL40, KMT2A, KNTC1, KPNB1, KRABD3, KRT1, KRT10, KRT13, KRT14, KRT15, KRT16, KRT17, KRT18, KRT19, KRT2, KRT4, KRT5,
KRT6A, KRT6B, KRT7, KRT73, KRT77, KRT78, KRT8, KRT80, KRT9, KTN1, LAGE3, LAMB2, LAMP1, LAMP2, LAMTOR3, LANCL1, LARP1, LARP4B, LARS1, LASP1, LBX2, LCN12, LDHA, LDHB, LEF1,
LEMD3, LGALS1, LGALS3BP, LGALS4, LGALS7B, LGMN, LGR5, LIMA1, LIMK1, LIMK2, LIMS1, LIN7C, LMNA, LMO4, LMO7, LOX, LRBA, LRCH4, LRP10, LRP1B, LRP5, LRP6, LRRFIP2, LRRK2, LSG1,
LSM14A, LUC7L2, LUZP1, LYN, LYZ, MAD2L1, MAGEB10, MAGI1, MAGOH, MAP1A, MAP1B, MAP1S, MAP2, MAP2K1, MAP2K2, MAP2K3, MAP2K4, MAP2K5, MAP3K1, MAP3K11, MAP3K2, MAP3K3, MAP3K4, MAP3K5, MAP3K7,
MAP4, MAP4K2, MAP4K5, MAP7D1, MAPK1, MAPK13, MAPK14, MAPK3, MAPK6, MAPK7, MAPK8, MAPK8IP3, MAPK9, MAPKAPK2, MAPKAPK3, MAPRE1, MAPT, MARK1, MARK2, MARK3, MARK4, MARS1, MASP1, MAST4, MATN4,
MATR3, MAX, MCF2L2, MCL1, MCM2, MCM4, MCTP2, MDM2, MDN1, MED12L, MED24, MELK, MET, MFHAS1, MIB1, MICAL1, MID1IP1, MIDEAS, MITF, MLEC, MLLT1, MNAT1, MOB1B, MON2, MOSPD2,
MPP1, MRE11, MRGBP, MRPL14, MRTFA, MSH6, MSN, MTF2, MTOR, MTREX, MTRF1, MUC1, MUC3A, MUC5AC, MVB12A, MVP, MX1, MYBBP1A, MYC, MYCN, MYH14, MYH2, MYH9, MYL6, MYL6B,
MYLK, MYO18A, MYO1D, MYO6, MYO7B, MYOCD, MYOF, NAAA, NAGLU, NAIP, NAP1L1, NAPA, NAPG, NARF, NAT10, NAT9, NAV3, NBR1, NCAPG, NCK2, NCOA3, NCOR1, NCOR2, NCSTN, NEDD1,
NEFH, NEK11, NEK6, NEK9, NEU1, NF1, NF2, NFATC1, NFATC2, NFE2L1, NFE2L2, NFIL3, NFKB1, NFKB2, NIBAN2, NIN, NIP7, NKIRAS2, NLK, NOL8, NOMO2, NONO, NOP2, NOTCH1, NOTCH2,
NOTCH3, NPC1L1, NPM1, NPR1, NPTX2, NQO2, NR1D1, NR3C1, NRAS, NRBP1, NRDC, NRP1, NSF, NSFL1C, NSMCE3, NSUN2, NTRK1, NUAK1, NUB1, NUCLEOLIN, NUDC, NUMA1, NUP50, NUP98, OBSCN,
OGA, OGT, OPHN1, OSBP, OSBPL10, OSBPL11, OSBPL3, OSBPL8, OTUD4, OXSR1, PABPC1, PABPC4, PACSIN2, PADI2, PAK4, PALD1, PARD6A, PCBP2, PCM1, PCMTD2, PCNA, PCTP, PCYOX1, PDCD10, PDCD4,
PDCD6, PDCD6IP, PDCD7, PDE4A, PDE4D, PDHA1, PDHA2, PDHB, PDIA4, PDLIM4, PDPK1, PDS5A, PDS5B, PDZD8, PFDN2, PFKFB4, PFKP, PGAM5, PGD, PHB1, PHB2, PHF20, PHF5A, PHF6, PHGDH,
PHLDA2, PHLDA3, PHLPP1, PICK1, PIGK, PIK3C2B, PIK3R1, PIK3R4, PIM1, PIM2, PIMREG, PIN1, PIP4K2C, PITPNA, PITPNB, PITPNM1, PITX2, PKM, PKMYT1, PKN1, PKN2, PKN3, PLA2G4A, PLA2G4B, PLAA,
PLCB3, PLEC, PLEK2, PLEKHA1, PLEKHA2, PLEKHA5, PLEKHA7, PLEKHF2, PLEKHG3, PLEKHH1, PLIN3, PLK4, PLOD2, PLS1, PLXNA1, PLXNA2, PLXNA3, PLXNA4, PMAIP1, PMF1, PML, POLG, POLR1A, POLR1C, POLR2B,
POLR3A, POP4, PPA2, PPARGC1A, PPIA, PPID, PPIH, PPIP5K2, PPL, PPM1A, PPM1B, PPP1CA, PPP1CB, PPP1CC, PPP1R2, PPP1R7, PPP1R9B, PPP2CA, PPP2R1A, PPP2R1B, PPP2R2A, PPP2R3B, PPP2R5A, PPP2R5D, PPP4R3A,
PPP5C, PPT1, PRAF2, PRDX1, PREX2, PRG4, PRKAA1, PRKAA2, PRKAB1, PRKAB2, PRKACA, PRKACB, PRKACG, PRKAG1, PRKAG2, PRKAR1A, PRKAR1B, PRKAR2A, PRKCA, PRKCB, PRKCD, PRKCE, PRKCG, PRKCH, PRKCQ,
PRKCSH, PRKCZ, PRKD2, PRKDC, PRMT1, PRMT5, PRPF19, PRPF3, PRPF4, PRPF6, PRPF8, PRR11, PRRC2A, PRUNE1, PSAP, PSEN1, PSMA1, PSMA2, PSMA3, PSMA4, PSMA5, PSMA6, PSMA7, PSMA8, PSMB1,
PSMB10, PSMB2, PSMB3, PSMB4, PSMB5, PSMB6, PSMB7, PSMB8, PSMB9, PSMC1, PSMC2, PSMC3, PSMC4, PSMC5, PSMC6, PSMD1, PSMD10, PSMD11, PSMD12, PSMD13, PSMD14, PSMD2, PSMD3, PSMD4, PSMD5,
PSMD6, PSMD7, PSMD8, PSMD9, PSME1, PSME2, PSME3, PSME4, PSMF1, PTBP1, PTBP2, PTBP3, PTEN, PTK2, PTK2B, PTN, PTP4A1, PTPN1, PTPN11, PTPN18, PTPN6, PTPN9, PUF60, PUM1, PXN,
QARS, QPCTL, RAB10, RAB11A, RAB11B, RAB11FIP5, RAB13, RAB14, RAB15, RAB17, RAB18, RAB19, RAB1A, RAB1B, RAB20, RAB21, RAB23, RAB25, RAB2A, RAB33B, RAB35, RAB3GAP1, RAB3GAP2, RAB43, RAB5A,
RAB5B, RAB5C, RAB6A, RAB7A, RAB8A, RAB9A, RABAC1, RABEP1, RABL2A, RABL3, RABL6, RAC1, RAC2, RACGAP1, RACK1, RAD50, RAG1, RAI1, RALA, RALB, RALGAPA1, RALY, RAN, RANBP1, RANBP17,
RANBP2, RANGAP1, RAP1A, RAP1GDS1, RAP2B, RAPGEF4, RARS1, RASL11A, RASSF1, RB1, RB1CC1, RBBP7, RBFA, RBFOX2, RBM10, RBM14, RBM38, RBM39, RBM4, RBMS1, RBMX, RBPJ, RBX1, RCAN1, RCC2,
RDX, RELA, RELB, REPS1, RFX7, RGS22, RHEB, RHOA, RHOF, RHOG, RHOT1, RHOT2, RIC8A, RIF1, RIGI, RIMS1, RIMS2, RIN1, RINT1, RIPK2, RMND1, RNPC3, ROCK1, RPF2, RPL10,
RPL10A, RPL11, RPL12, RPL13, RPL13A, RPL14, RPL15, RPL17, RPL18, RPL18A, RPL19, RPL22, RPL23, RPL23A, RPL24, RPL26L1, RPL27, RPL27A, RPL3, RPL30, RPL31, RPL35A, RPL36AL, RPL37A, RPL4,
RPL5, RPL6, RPL7, RPL7A, RPL8, RPLP0, RPLP1, RPN1, RPN2, RPP30, RPRD2, RPS10, RPS11, RPS12, RPS13, RPS14, RPS15A, RPS16, RPS18, RPS19, RPS2, RPS20, RPS21, RPS23, RPS24,
RPS25, RPS26, RPS27, RPS27L, RPS28, RPS29, RPS3, RPS3A, RPS4X, RPS5, RPS6, RPS6KA1, RPS6KA2, RPS6KA3, RPS6KA4, RPS6KA5, RPS6KA6, RPS6KB1, RPS7, RPS8, RPS9, RPSA, RRAS, RRAS2, RRBP1,
RRM1, RRP1B, RRP36, RSF1, RSU1, RTN3, RUFY1, RUNX1, RUNX2, RUVBL1, RUVBL2, RXRA, S100A8, S100A9, SACK1A, SACK1D, SACK1H, SACM1L, SACS, SAG, SAMD9L, SAP30BP, SAR1A, SART3, SBNO2,
SCAMP1, SCAMP2, SCAMP3, SCAMP4, SCARB2, SCFD1, SCFD2, SCN3A, SCP2, SCYL1, SDF4, SDHA, SEC11C, SEC16A, SEC22B, SEC23A, SEC31A, SEC61A1, SEC61B, SEC61G, SEL1L, SELENBP1, SEMA3A, SEPTIN10, SEPTIN11,
SEPTIN14, SEPTIN2, SEPTIN7, SEPTIN8, SEPTIN9, SERBP1, SERPINB12, SERPINH1, SET, SETD3, SETX, SF3A1, SF3B1, SF3B2, SF3B3, SF3B4, SFPQ, SFT2D2, SFT2D3, SGK1, SGK3, SGO2, SGPL1, SH2D3A, SH3BP1,
SH3GL2, SH3GLB1, SH3GLB2, SH3RF1, SHANK2, SHB, SHC1, SHD, SHE, SIGMAR1, SIK2, SIK3, SIPA1L3, SKP1, SLA, SLC25A10, SLC25A33, SLC30A9, SLK, SMAD1, SMAD2, SMAD3, SMAD4, SMARCA2, SMARCA4,
SMARCA5, SMC1A, SMC2, SMC3, SMC4, SMC6, SMN2, SMTN, SMURF2, SMYD2, SMYD4, SNAI1, SNAI2, SNAP23, SNAP29, SNAPIN, SNCA, SNCAIP, SNF8, SNPH, SNRNP200, SNRNP40, SNRNP48, SNRNP70, SNRPA1,
SNRPB2, SNRPD2, SNRPD3, SNRPE, SNRPF, SNTB2, SNX1, SNX12, SNX13, SNX14, SNX15, SNX17, SNX19, SNX2, SNX27, SNX3, SNX4, SNX5, SNX6, SNX7, SNX8, SNX9, SPAG5, SPATA31H1, SPC25,
SPECC1L, SPEG, SPICE1, SPR, SPTAN1, SPTBN1, SPTBN4, SQOR, SQSTM1, SRC, SREBF1, SRP14, SRP68, SRP72, SRP9, SRPK1, SRRM1, SRRM2, SSB, ST6GALNAC6, STAG1, STAM, STAMBPL1, STARD10, STARD5,
STARD7, STAT1, STAT3, STAT5A, STAT5B, STAT6, STAU1, STEAP3, STIP1, STK10, STK11, STK16, STK3, STK33, STK38, STK39, STK4, STOML2, STRAP, STX12, STX16, STX17, STX18, STX3, STX4,
STX5, STX7, STXBP2, STXBP3, STYK1, SUB1, SUCLG1, SUCLG2, SUFU, SUGP2, SUPT16H, SURF4, SWAP70, SYK, SYNCRIP, SYNE1, SYNE2, SYNE4, SYNJ2BP, TAF15, TAF2, TAFAZZIN, TAGLN2, TANK, TAOK1,
TAOK3, TAP1, TAP2, TARDBP, TBC1D1, TBC1D10B, TBC1D15, TBC1D17, TBC1D4, TBC1D9B, TBK1, TBKBP1, TBL2, TCF20, TCF4, TCP1, TDG, TEC, TELO2, TENM2, TENT4A, TESK2, TEX15, TEX2, TFG,
TFRC, TGFBR1, TGFBRAP1, TGM3, THOC2, TJP1, TJP2, TKFC, TLE1, TLN1, TLN2, TM9SF1, TMED1, TMED10, TMED2, TMED9, TMEM131L, TMEM132A, TMEM33, TMEM44, TMEM94, TMPRSS11A, TMTC2, TMX1, TNFAIP8,
TNFRSF14, TNFRSF18, TNIK, TNK1, TNK2, TNKS, TNPO1, TNR, TNS2, TOM1, TONSL, TOP2A, TP53, TP53BP1, TP53BP2, TPH1, TPM3, TPP1, TPPP, TPR, TPX2, TRABD2A, TRAF2, TRAK1, TRAP1,
TRAPPC3, TRAPPC4, TRAPPC5, TRIM21, TRIM24, TRIM28, TRIM29, TRIM33, TRPM1, TRRAP, TSC1, TSC2, TSG101, TTC19, TTI1, TTN, TUBA1A, TUBA1B, TUBA1C, TUBA4A, TUBB, TUBB3, TUBB4B, TUBB6, TUBG1,
TUBGCP2, TUFM, TWF1, TXLNA, TXLNG, TXN, TYK2, UBA1, UBA52, UBC, UBE2D1, UBE2O, UBQLN1, UBQLN2, UBR1, UBR5, UBTF, UBXN1, UBXN6, UCHL3, UFM1, UHRF1, ULK3, UNC45A, UNC93B1,
UPF1, UPF3A, UQCRFS1, URGCP, USE1, USH1C, USO1, USP10, USP36, USP48, USP8, USP9X, UTRN, VAC14, VAMP3, VAMP7, VAMP8, VAPA, VAPB, VASP, VAV2, VCP, VHL, VIM, VIPAS39,
VPS11, VPS16, VPS18, VPS25, VPS26A, VPS28, VPS29, VPS33A, VPS33B, VPS35, VPS36, VPS37B, VPS39, VPS45, VPS4A, VPS4B, VPS51, VPS52, VRK1, VSNL1, VTA1, VTI1A, WASF2, WASH2P, WASHC2A,
WASHC4, WASHC5, WASL, WDFY1, WDFY3, WEE1, WIPF1, WLS, WNK1, WSB1, XIAP, XIRP1, XKRX, XPC, XPNPEP1, XPO1, XPO4, XPO5, XPO6, XPO7, XPOT, XRCC5, XRCC6, XRN2, XYLT1,
YAF2, YBEY, YBX1, YBX3, YES1, YIF1A, YKT6, YWHAE, YWHAG, YWHAH, YWHAQ, YWHAZ, ZBTB18, ZBTB40, ZC3H18, ZC3H7B, ZFHX3, ZFPL1, ZFPM1, ZFYVE1, ZHX1, ZMAT5, ZNF106, ZNF135, ZNF227,
ZNF326, ZNF354B, ZNF541, ZNF586, ZNF703, ZNF740, ZNF746, ZW10, ZWILCH, ZWINT, ZZEF1
